deoxyribonuclease activity (GO:0004536)
Caenorhabditis elegans, WormEnrichr library GO Molecular Function GeneRIF

Set type: genes linked to the term through PubMed papers that mention both

Genes (11):
pmk-1, dcr-1, mrt-1, lem-3, exo-3, apn-1, nth-1, slx-1, crn-4, nuc-1, cps-6
